Organism: Homo sapiens
Source: Harmonizome dataset DISEASES Experimental Gene-Disease Association Evidence Scores
Set type: disease
Association: gene-disease associations by integrating evidence from experimental studies
Measurement: genetic association by data aggregation from genome-wide association and other genetic association studies

Genes (15):
SYK, RNF213, RBBP8, RP1, SOX17, CNNM2, STARD13, EDNRA, BOLL, SF3B1, ANKRD44, PLCL1, BET1L, ALDH2, GPR137B

Gene set: intracranial arterial disease
